Organism: Homo sapiens
Source: Enrichr library CellMarker Augmented 2021
Set type: marker genes of a cell type
Resource: http://biocc.hrbmu.edu.cn/CellMarker/

Genes (9):
- UCHL1 (ubiquitin C-terminal hydrolase L1)
- ETV5 (ETS variant transcription factor 5)
- BCL6 (BCL6 transcription repressor)
- SALL4 (spalt like transcription factor 4)
- ADGRA3 (adhesion G protein-coupled receptor A3)
- FGFR3 (fibroblast growth factor receptor 3)
- DDX4 (DEAD-box helicase 4)
- GFRA1 (GDNF family receptor alpha 1)
- ID4 (inhibitor of DNA binding 4)

Gene set: Spermatogonial Stem cell:Testis
